Organism: Homo sapiens
Source: Enrichr library Rummagene signatures
Set type: gene sets mined from supplementary tables of open-access papers
Resource: https://rummagene.com/

Labelled down (182):
AIMP2, AJUBA, AKR1C1, AKR1C2, AKR1C3, AKR1C4, ALB, AMOTL2, ANXA3, ARHGAP18, ATP5F1A, ATP5PB, BATF, BIK, BOLA2, BOLA2B, BORCS8-MEF2B, CASP4, CASP5, CDK1, CFAP206, CGRRF1, CHCHD2, CHCHD2P9, CLIP4,
CLP1, CMC4, COL12A1, COL9A2, CTSL, CTSV, DDT, DDTL, DHFR, DHFR2, DIO1, DNASE1L2, DOCK3, DOK7, ELOB, ENC1, ESCO2, FAM169A, FASTKD2, FBN2, GALNT14, GCHFR, GPR143, GPX8, GTF2E2,
H2AC12, H2AC18, H2AC19, H2AC21, H2AC4, H2AC7, H2AC8, H2AZ1, H3C13, H3C14, H3C15, H3C2, H4C1, H4C11, H4C12, H4C13, H4C14, H4C15, H4C16, H4C2, H4C3, H4C4, H4C5, H4C6, H4C8,
H4C9, HES6, HIKESHI, HILPDA, HSD17B7, ISOC2, ITGAE, JMJD4, KCNK15, KCNK5, KLHDC7A, LAMB1, LDLRAD4, LIPT1, MAP2K6, MATN3, MB21D2, MCEE, MEF2B, MRPL1, MRPL54, MS4A7, MSMB, MSMO1, MT1X,
MT2A, MTLN, NDUFB5, NDUFB6, NDUFS4, NELL2, NOPCHAP1, OTOR, OVOL2, PLEKHF1, PMEL, PPP1R3C, PRDX4, PWWP3B, RAB38, RABEPK, RAMP1, RASGRP1, RBM14, RBM14-RBM4, RDH16, RDM1, RGS2, RND3, RNF128,
ROMO1, RPA3, RPL35A, RPS19, RPS29, RPS3A, S100A4, S100A9, SCO2, SDHD, SELENOH, SERTAD1, SHF, SHQ1, SIVA1, SLC46A3, SLC66A3, SMIM3, SMYD2, SNRPB, SOCS3, SPTSSB, SQOR, SRI, STON1,
STON1-GTF2A1L, TBPL1, THAP3, TMEM106C, TMEM126A, TMEM139, TMEM191B, TMEM191C, TMEM265, TMEM35B, TMEM45B, TMSB4X, TNFRSF12A, TRAM1L1, TRIB3, TSPAN4, TSPO, TXNIP, TXNRD1, UGT1A3, UGT1A4, UGT1A5, UQCRQ, VBP1, VEPH1,
VIM, VPS37D, WDCP, WDR83OS, WSCD1, YARS2, YOD1

Set: PMC7359337-41598 2020 68141 MOESM4 ESM.xlsx-down-Supplementary Table S3
Study: PMC7359337
